Organism: Sus scrofa
Source: Gene Ontology annotations
Aspect: biological process
Evidence codes: IBA biological aspect of ancestor; IEA electronic annotation

Genes annotated directly (3):
- ATP13A2 (ATPase cation transporting 13A2): involved in, IBA; IEA
- DNAJC16 (DnaJ heat shock protein family (Hsp40) member C16): involved in, IEA
- CLN3 (CLN3 lysosomal/endosomal transmembrane protein, battenin): involved in, IEA

GO term: regulation of autophagosome size
Any process that modulates the size of the autophagosome.
Identifier: GO:0016243
Synonyms: regulation of autophagic vacuole size
Parent terms: is a regulation of cellular component size; is a autophagosome organization
